# familial erythrocytosis 6

Organism: Caenorhabditis elegans
Source: Alliance of Genome Resources disease annotations
Evidence codes: IEA electronic annotation

A primary polycythemia characterized by high oxygen affinity hemoglobin and compensatory polycythemia that has material basis in heterozygous mutation in HBB on chromosome 11p15.4.

Associated genes (2):
- glb-34 (Globin domain-containing protein): implicated via orthology, IEA based on HBB (Hsa)
- glb-14 (Globin domain-containing protein): implicated via orthology, IEA based on HBB (Hsa)

Identifier: DOID:0111632
Synonyms: beta-globin type erythrocytosis; beta-globin type polycythemia; ECYT6; erythrocytosis 6
Parent terms: is a primary polycythemia
